Organism: Saccharomyces cerevisiae S288C
Source: Gene Ontology annotations
Aspect: biological process
Evidence codes: IMP mutant phenotype

Genes annotated directly (1):
- SLM5 (asparagine--tRNA ligase SLM5): involved in, IMP PMID:9030748

GO term: mitochondrial asparaginyl-tRNA aminoacylation
The process of coupling asparagine to asparaginyl-tRNA in a mitochondrion, catalyzed by asparaginyl-tRNA synthetase. In tRNA aminoacylation, the amino acid is first activated by linkage to AMP and then transferred to either the 2'- or the 3'-hydroxyl group of the 3'-adenosine residue of the tRNA.
Identifier: GO:0070145
Parent terms: is a asparaginyl-tRNA aminoacylation; is a tRNA aminoacylation for mitochondrial protein translation
